Organism: Homo sapiens
Source: Enrichr library PheWeb 2019
Set type: genes mapped to variants associated with a trait
Resource: http://pheweb.sph.umich.edu/

Genes (12):
DIPK2A, FZD2, KATNIP, LRP1B, LUZP2, MAOA, MAOB, MTFMT, NLGN4X, NUMB, RAP2B, RNF150

Set: Non-proliferative glomerulonephritis
